ZBTB11 (zinc finger and BTB domain containing 11) (part 1 of 2)
Homo sapiens, TFLink, small- and large-scale evidence

Targets (6754):
SF3B4, RAPH1, FKBP1B, CEBPZ, JTB, NPHS1, RPIA, AP1S3, METTL17, TAF1D, FAM120AOS, PIGG, MRPS16, PIK3R4, NDUFB6, EIF2AK2, POP1, ALKBH8, STAU1, PEA15, M6PR, FBXW9, PDS5A, NQO2, AMIGO2,
SORBS2, DHDDS, ARHGAP5, ATG3, BET1, WSB1, C2CD3, ZNF605, WDR73, KAT7, EXTL2, QSOX1, SEMA4C, CAMK4, FGF5, VRK3, ACSBG2, TMEM250, AP2M1, MEIS1, TOE1, RWDD3, VPS37C, ST6GALNAC1, ERI2,
KIAA1958, HK1, SLC35B4, TSTD3P, ORC4, STX18, EGLN2, RYK, NQO1, TMPRSS3, NF1, PYCR2, UBE2J2, ZNF224, MED10, ATE1, DRAM2, MFAP3L, MRPL13, ATXN7L3, HDAC3, DERL1, BAP1, PHLDB3, MISFA,
PRDM11, RCAN1, OTUD7B, EPB41L4B, CENPC, IKZF1, MCUB, ZBED11, R3HDM2, NFXL1, TLN2, UBE2W, KCNN4, CACNA1A, FCSK, FOXJ2, GLTP, CEP43, ATP6V1H, POLR2I, CUL9, RPS6KA4, MARCHF6, TRIM4, APPL2,
DMGDH, PHF1, PCDH8, NAT14, NENF, TMEM115, NR2F2, SPIRE2, TKT, TMEM53, GAREM2, PMS2, AGO1, RIDA, BTBD3, ZNF276, ITPRID2, GOLGA5, ZNF619, RAB12, EXOC5, STAT5B, TRADD, RSAD1, LGR6,
JUNB, MAD2L1BP, TRIM44, IER2, ETFDH, LAS1L, FANCA, DERPC, MTMR2, RAB4B, PRKAR1B, FTSJ3, PSMC2, SAMD8, ZNF446, ADNP, BRME1, ZNF540, FDXACB1, SMARCE1, ABCA5, GPCPD1, C1QL1, RAB5A, AIDA,
WBP2, DCTN2, MAMSTR, MRPL54, CTDSP1, SCP2, SS18L2, KICS2, VPS16, PRR14, PIGV, RBPMS, TESK1, MDH2, COG7, ZNF500, POGLUT1, NME6, BRCC3, MPPE1, ELP2, ADAMTS10, NDUFV1, EXOSC6, SLC25A46,
ACER3, NCLN, RWDD2A, OCIAD2, CASTOR3P, CEP135, NUDT13, FASTKD3, CIAO2A, VTA1, ZFP64, HNRNPDL, DNAJB6, ADPRM, DEPP1, STRIP1, BCL10, FAM234B, USP40, MCM3, TPH2, ZNF300, DCAF13, CCDC8, ACAT2,
ZFAT, ATP5F1C, ZNF490, PGBD4, NAA40, COPS2, SH2D6, NEDD1, ITGB1BP1, GATB, CDC6, PPM1E, CREB3, TBC1D2, TZMP1, TINF2, DXO, NUDT18, ZC3H12A, RAB3C, FBXO8, C11orf71, BCL7C, EYA1, RPL30,
NUDT17, LRRC41, CPEB3, ALOX12B, BRSK1, CUL4B, ZC3H13, ZNF573, FAM161B, POMP, DHRSX, LCA5L, RNF41, TLE2, ZFP37, RPS19, SLC31A1, ZNF879, FSIP1, NR2F6, RAD21, GNB2, CD82, SLX4, TBPL1,
SSH3, ADAP1, MRPL27, GXYLT1, MYL12B, CCDC6, SCRT1, RNF121, GLUL, STAU2, NR1H3, XRCC6, DHX16, ARHGEF1, RPL18A, LRRC23, HEBP2, SERPINB1, REEP5, FNBP4, UBE2N, PTPN13, LRRFIP2, JUND, SYNJ2BP-COX16,
ELP5, SCRIB, TRMU, TSC2, TRIM9, ABCG2, FAM24B, QSER1, FNBP1L, RPAIN, BLZF1, PARP3, C21orf91, RARS1, PUS3, ZNF845, PFKFB2, DOLPP1, RIC8B, TMEM64, CSTF1, STIL, ZER1, EIF3L, AKIP1,
ABHD8, SMG8, DCAF16, NPEPPS, YWHAB, ALG3, SPRY2, JUN, PGGT1B, SF3B1, PRKACB, AGAP3, B4GALT2, DYRK1A, MFSD8, CHUK, ERAP1, TMEM230, DDX49, ARMCX5, SPATA2, MRPL18, RDH13, SNRNP70, SLC38A2,
ACBD6, STAR, SDC4, TIGD6, GPALPP1, POLDIP3, SRGAP2C, PDZK1IP1, GTF3C5, CXCL3, CFDP1, NUDCD1, ARHGEF39, PMPCB, TMEM69, ORC1, ZC3H11A, TRMO, AARSD1, LTBP4, SLC2A1, TMEM200B, ZNF225, MESD, SLAIN2,
RFX1, CIRSR, ZNF383, ZNF569, ARB2A, FBRS, EHBP1L1, CUL2, AFF4, RAB24, HOXB9, CLTC, CDC26, TNFRSF8, PSMB4, NRIP1, FPGS, MED21, ADRM1, TMSB15B, TGDS, SBNO2, PHACTR4, BLOC1S5-TXNDC5, METTL26,
ELMO1, ZNF420, ZNF432, SCARB2, ZNF286A, DMKN, UBQLN4, TRMT10C, SELENOH, BAP18, CHIC2, IMP4, PLK4, C11orf98, TMEM186, CDC123, CCT2, WDR24, REXO2, DNAJB4, C5orf34, MTBP, TMEM232, ZCCHC24, HEMK1,
CARF, RABGAP1, RAD23A, TIMM17A, DNAL1, TARDBP, BCAP29, MCC, SEM1, ZNF644, ZNF615, CRYZ, SLC7A6OS, LRCH3, GFM1, CAT, MROH8, CHMP5, CCDC77, USP7, MNMIP1, SETD5, ZNF239, PNMT, SYP,
CREBL2, HTRA2, CHERP, TGFB1, PRDM6, ZNF800, SLC41A3, C8orf82, RNPS1, FAM156A, TBC1D22A, PPP4R3A, PIK3CA, PNPO, HSPE1, CIRBP, MICALL2, AURKB, NCR1, FBXL6, DLGAP4, FBXO36, TSNAX-DISC1, ABRAXAS2, CCDC90B,
SLC39A1, UFM1, SPMIP10, EMC3, KIF27, DGAT1, EXOC3, ZC3H14, PIK3R3, FASTKD1, ATG4D, TRIM25, IMPACT, LRWD1, JSRP1, ADPGK, NOXO1, LSM10, R3HDM4, CYREN, H3C1, NAPSA, TMEM164, ZNF184, RFPL2,
DYNLT4, GTF2A2, ZC3H8, VEPH1, HIRIP3, EIPR1, RNF166, MAPT, ZNF830, TTC14, NT5DC2, SLC25A38, TASP1, NGLY1, VPS13B, HDDC2, PRICKLE3, TTLL11, NT5DC1, TM9SF4, VWDE, TNFSF9, ACSS2, VIPAS39, HSD17B11,
PNRC2, COL9A2, RAD50, CNOT4, TMEM41B, DGLUCY, DNAJB9, HACD2, ING4, ACTR2, RO60, ZNF350, NOP14, PARK7, PDK3, WIPI2, IL12B, SPINT1, PLXNB1, LYL1, CAP1, ERBIN, ARHGAP22, BTK, RPL15,
MTX2, WBP1L, RELN, TAF3, JADE1, GPT2, VMP1, MON1B, SPTLC2, TRIP12, DVL3, ZNF140, MOK, AP1G1, PGD, XPC, LGALS8, TMPO, FLOT1, RAB3GAP2, RMDN1, ACBD3, ID2, FAM76B, ADAMTS14,
FKBP7, PLEKHB2, GOLGA8B, SLC37A1, SLC5A3, BBX, TRIM41, RASA1, DAGLB, SYS1-DBNDD2, AAAS, ABHD13, IQSEC1, MKRN1, LZIC, PPID, SEPTIN9, BLTP2, ALDH5A1, ARL2BP, PLTP, METTL8, PPP1R12C, KAZALD1, TXNDC15,
PLA2G15, DUSP16, SEC11A, CCDC7, WRAP73, LCOR, GCK, UBASH3A, EXOSC4, SLC35A3, ZNF581, METTL25, TRAPPC13, FBXO45, ZNF45, SMIM20, COG4, SCO1, CCNQ, IL17RA, GSTK1, RTKN2, PDK2, ZNF799, GTF2H4,
FBH1, TNFRSF10B, ZNF326, PGAM5, FBXW5, ATPAF2, WDR5B, ZNHIT2, CH25H, HNRNPAB, EYA3, UBL5, AGPAT3, TMEM187, HPN, RTTN, ABHD10, RABGGTA, IPO7, HAGHL, PRSS16, SUCLA2, SRSF1, DNAJC6, FLT3LG,
THUMPD3, RPE, ZNF2, TUBGCP3, ZGPAT, TPM3, SURF1, DEPDC1B, ADH5, NADK2, DTD1, CRYBG2, DCTN4, PAX2, NUP43, SLC35B3, CITED1, CLP1, RBM45, TOR1A, RNF103, ADCK1, IRF2BP1, TRAK2, DCAF1,
TFAM, NFE2L1, ZNF586, RALGDS, DDX59, DNAH7, CALM3, ZNF670, ZNF254, GALNT10, FAM47E, ZNF816, ZNF101, ZDHHC17, HPGD, NCOA3, SECISBP2L, RIPK2, MRPL39, ZNF302, DHTKD1, CFAP99, DAP3, TRAPPC12, CXCL2,
PPIL4, INKA2, CFAP210, DPH6, GPR155, SSR1, EXOG, CSNK2A1, RAP2B, EFCAB14, LMNA, YRDC, PEX39, ORMDL1, H2AC12, RSPH1, CHP1, PIP4K2C, BCAR3, FASTKD5, GOPC, SETD6, EIF4E2, HOMER1, C11orf68,
TRIM13, GRPEL2, VIRMA, EBAG9, TTC4, SNX29, LONRF1, LRRC20, RPL17-C18orf32, TMEM59, NEURL4, AUP1, HAX1, ARHGAP24, GPBP1L1, CHKB, LOX, HMMR, SLC27A4, KCNAB1, TRAM2, PARP11, GMFB, ZFP36L1, SCAF8,
TGIF1, DYNLT2, GPR158, TSGA10, FIZ1, RPL11, PRAF2, ZNF829, MAX, PRMT6, DHRS1, CSNK2B, MTFR2, SLC16A6, ELMOD2, SAT1, MYBL1, ZNF808, MCRIP1, STK10, TIMM22, ZNF837, PDE6D, MCAM, ZBTB48,
TBCC, NADK, PTPA, RASSF5, RPS10, NUTF2, HNRNPD, ZCWPW2, TIGD2, INTS2, C11orf24, C11orf21, NAP1L6P, HNRNPH2, DIAPH1, ZNF280D, STXBP5L, CLN8, RFC1, GPSM1, IDH3A, GSPT1, ANAPC4, NOP10, IWS1,
IK, CARM1, SDF2, TAOK1, SLC17A5, RHBDD1, ZNF582, DYNC2I2, DNTTIP1, RHOU, OSGEP, SOS1, CDPF1, SMARCD1, FBXO48, HSPD1, MON2, CDKN1A, TMEM258, ACSL6, LSM14B, ZNF112, CABIN1, ABHD11, FAM120A,
WDR45, CCDC178, TSLIG2, BORCS8, THOC5, UPF3A, UBP1, TTF1, C9orf43, SMIM15, SEC23B, PITPNM1, UFL1, HPCAL1, CFAP184, LRRC61, MRAS, SYMPK, ALDH9A1, RUMY2, SLC2A4RG, PPP6C, TPRN, TSSK6, COG1,
ZNF296, NDUFB8, FBXO33, INPP4A, KDM2B, FBXL15, PROSER3, PSMA5, PRKAG1, ZFP62, RPP25L, EPHB1, ARF6, PPAT, LBR, CLASRP, CHORDC1, RNF208, OTUD4, SGO2, EME2, SUSD6, BHLHA9, EMC7, CENPQ,
TMEM245, KIAA0319L, JHY, LAMP1, DTYMK, TRO, DLAT, RPL13A, ALG11, NPPB, SRGN, CDC42EP4, SMIM8, RPL13, ZMYND8, ZNF26, DDX3X, KYAT1, WAC, BYSL, U2AF2, TXNL4B, SLC25A14, ITFG2, SPTSSB,
SDHC, PIH1D2, MID1IP1, PNPT1, DRC2, DSTYK, UHRF1, GGA1, ITGAE, KMT2D, SPATA20, PAFAH2, TP53BP2, L3MBTL4, TIRAP, ERCC6L2, ADA, ACP6, WASHC2A, FAXDC2, MAIP1, CCDC102B, RPL36A, TOP1MT, C2orf68,
PPIP5K2, PIH1D1, TK2, GLB1, VPS18, C12orf57, PDCD4, HSPA13, IPO5, BAG4, LRBA, SYPL1, ATPAF1, SEMA4B, HEATR4, NR1H2, ZNF334, PKIG, BRD4, MALSU1, ATG4A, MED24, ZC3HC1, PPP2R3B, CLCNKA,
CDH2, ITGAV, TCF7, B3GALT4, MDK, KTI12, ARIH2, UBXN6, KAT14, YBX3, MTARC1, SNX12, EPS8L2, SAP130, ITGB1, BMS1, PFDN4, SMC5, SERINC4, GLIS2, GMPS, WDR31, SERINC2, LENG8, TEAD3,
MAD2L2, TAS1R1, CILK1, KANSL3, MIDEAS, ZBED6, HNRNPL, SELENOK, ZBTB33, FBXW2, UBA2, EEF1AKMT4-ECE2, ARHGAP10, ATOSA, SIL1, ACYP2, ATP5ME, COX6A1, WNK4, PIK3CD, XPNPEP3, BRK1, HNRNPU, CASP8, RPS6KA3,
CDKL5, ROCK2, ZNF846, ARID4B, KPNA5, LANCL2, SH2D7, HMX3, ATF6, C6orf141, TEX38, SYAP1, CCDC78, RNMT, SORT1, NAE1, UQCC5, ZNF736, VPS54, POLR2M, ABCC10, HS1BP3, PPAN, C2orf42, PIGS,
ZSCAN10, RPLP1, EGLN3, CCAR2, SMAD7, GPN2, SEPSECS, CTTNBP2, TMEM87A, NOL6, PIGBOS1, VWA5A, SPMIP8, SLC49A4, CCDC88A, KIF3B, WDR1, SLC71A2, ZNF213, PPP1R3B, CSNK1G2, SEC22B, B4GAT1, RB1CC1, RPS18,
TMED1, XRCC4, HIF1AN, ABCA7, SCN3B, IFTAP, MICOS13, ZNF669, HK2, GAB1, SH3RF1, MTPN, VWA5B2, CHMP4B, ENY2, PPP1R3D, ZNF441, VCPIP1, ANKRD10, USP24, TRABD, DLC1, FAHD1, CHMP2A, SH3GL1,
PELI2, DNAJC19, DNAJC18, CENPP, NDUFC2, MON1A, NTMT1, TBL1X, MED20, PARN, MRPS25, DOK1, LRP10, SPEG, TSLIG3B, ZKSCAN5, WDFY2, DNTTIP2, SLC9A5, ATP6V1G2, SLX4IP, TKFC, ATG4B, TRIM46, THNSL2,
ZNF773, ZBTB6, SYT3, DNM1, TLCD4, BORCS6, HJURP, ABITRAM, VPS35L, SLC7A6, S100A16, ZNF599, HGH1, CFAP20, STX4, TARBP2, MGRN1, PRPF19, TTC16, SUGT1, TBC1D4, RBM42, INTS14, STAM2, RPS20,
CNOT2, TSPAN16, CXCL16, YAP1, MAPK1IP1L, TMEM63C, TMEM33, NBR1, SFR1, SP140L, NUP214, RAB30, DUT, GRAMD1A, ZNF696, KLHL21, SLFN13, PLSCR1, FHOD1, NR2C2, IFNGR1, CORO7, TAMM41, PYM1, PARG,
LRIF1, GDE1, LARP1, VAMP7, COMMD3-BMI1, CPPED1, PFKP, PACS1, ZNF34, SKAP2, PTGES3L, RAPGEF2, TRIM56, NACC1, ICE2, VGF, PIAS4, OGA, MED18, INPP5F, HEATR5B, SLC6A19, ZNF236, BSN, ABCC5,
FBXL18, CD9, GTF3A, RBBP4, ARHGDIB, IKBKB, TMEM267, SCN1B, PANX1, HSD17B4, ZNF138, SEH1L, GBA1, CLK3, HOXA4, SMG5, ANKRD45, EEF1B2, FIG4, ATAT1, YTHDF2, EMC4, TXN2, PTRH1, SLC12A6,
COL4A2, LRRC57, NSD3, AKAP9, IKBIP, FGD4, RASGRP4, LIPT1, DNAJC24, TXNDC12, TECPR1, ALG6, DECR1, PIGW, EFCAB6, HACD1, WHRN, ECI2, PFKFB3, OSBPL11, BCAS2, RHOJ, CCNI, USP35, PPP1R14B,
MRPL20, CCDC34, GPANK1, SAR1B, IDNK, PRIM2, POLG2, PPP1R15B, IQCK, AZI2, DAXX, POM121, SCAMP4, TMEM216, BSG, RPRD1A, MRPL1, SAMD9L, RAD1, ARIH1, ANAPC5, TARBP1, ATG5, PSMA6, MOB1A,
KCNK1, LMF2, MAP2K3, PAQR4, CCNL2, MLLT6, ZFYVE9, DUSP5, UFSP1, FBRSL1, OTUD5, DUSP22, MBTPS1, URB1, FAM168B, VPS53, SKIC8, TCEA2, IRF9, AURKA, GTF2F1, FAM133B, NUCKS1, DPP3, FRAS1,
RASSF1, MAP1S, COG8, RPL34, ZNF148, AANAT, UQCC4, DDX42, RCOR3, STARD8, EPB41L5, ZMIZ1, BACE2, TBC1D10C, CASZ1, ZNF891, LOC102724159, PMM2, TMED7, GPRC5C, SCRN2, FOXF1, NPLOC4, ORC3, NUTM1,
GTPBP10, ENKUR, ZFYVE16, ALG5, DNAJC2, SLC30A9, PEX3, PLOD3, NARF, CHD2, ANKRD13D, ZNF235, CHCT1, MTERF4, MITF, FOXL1, SIRT4, ZNHIT6, ATG7, CLINT1, ZNF10, CSK, LAMTOR5, ZNF778, MANSC1,
KNTC1, SCGB2B2, CD58, RNASEH1, RFWD3, HROB, PSENEN, MRPS35, WRAP53, CAMKMT, PHF14, RNF214, NDUFAF3, PHKA2, HSD17B1, TSLIG1, CNPPD1, CMSS1, NMT1, TNPO1, NAA38, METTL15, CNTROB, NXT2, KCNB1,
TLE3, AP1S2, ADRA2B, HPF1, RING1, TRIM6, RSF1, TBC1D23, TSEN15, EXTL3, TRIM11, ZSCAN30, SDR42E1, CHCHD5, DGKE, HAT1, GSTO1, SPINT2, DUSP1, ZNF133, SLC25A5, SNRPB2, GALT, AEBP2, LRRC59,
CRPPA, CLVS1, ANKRD36, NHSL1, CYP4V2, CCT7, CUTA, NAXD, SLC30A5, ISM2, SPHK2, IP6K2, THOC3, TEDC1, FBXO46, SCO2, MCEE, GAB2, FAM149B1, DDX20, UPP2, ZNF321P, EVA1B, LAP3, GNB1,
IFT140, DCTPP1, ADAMTS3, DTX3L, GTSF1, JMJD1C, PITHD1, POLM, CBX4, PSMA1, TRAPPC2B, ABCF1, MPDU1, SERINC1, EPHA2, CHML, RNF146, INPPL1, ZFP36, APLF, INTS3, SLC5A6, ZNF850, RTL8C, CEP162,
SNU13, PCMTD2, URB2, MED15, SIRT2, NMNAT1, ISOC1, KLF14, TXLNA, C8orf76, COA7, CLK1, ARHGEF37, TRIM3, BNIP2, SNRPE, POLR1C, DNLZ, CAPZA1, MKLN1, AP5Z1, PDIA6, TMX1, NR4A2, HACE1,
PICK1, ATG9A, CATSPERG, USP33, CPLANE2, ADAT1, MARF1, TOR3A, HIF1A, ADGRF3, CSTF2T, FLVCR1, COA3, BFAR, NPIPB2, MTM1, TSHZ2, TNS2, ZNF426, MCF2L2, XYLB, CTCF, TYSND1, SCYL1, ADARB1,
CARD9, ZBTB43, SLC9D1, PTPN5, GTPBP3, USP8, HSP90AB1, SCAMP2, MTMR4, TENT4A, FBXO34, IRF3, OST4, SNRPD1, GNPDA2, SF3A2, KIF14, TRAPPC14, SAMD4B, MOCS1, TOP3B, PCED1A, UBE2F, ZNF707, NDUFAF1,
EIF4ENIF1, PKMYT1, PAN2, NDST2, IRF7, UBE2K, SPSB3, ZNF805, SPTBN4, ATP13A4, RIC3, ICA1, PIGZ, ECE2, CHCHD4, TCTA, LRRC42, RUNDC1, MAP3K11, PPP1R21, RBM22, ZNF518A, TMC4, PNKD, FANCM,
PUS10, RAD17, AGGF1, KHDC4, ANG, GNPDA1, TNIP1, C1QBP, CD46, MRPL44, CNTD1, VRK2, ING3, TXNRD1, SNAP47, ROBO3, ZNF649, MADCAM1, RALBP1, SATB2, DENND2B, BLVRA, SRP19, KRR1, DYNLT2B,
PPP4R1, GSTP1, CCDC47, MCL1, TPP1, DCAF4L2, C12orf60, MTLN, NDUFS3, SOWAHB, IMPA1, NUDT21, TRPM7, ACYP1, EI24, ERG28, ENPP3, METTL25B, IRF2BP2, RERE, CTSA, NABP2, SH2B1, MSH6, RPL28,
CCP110, NAPB, EMP3, DLL1, POLR2D, C3orf86P, RAB21, ZHX1-C8orf76, INTS4, DDHD1, CEP350, SDF4, RFXANK, GNL1, SERP2, TMEM79, ETNK2, UBALD1, SERINC3, TMCO1, IDH2, TEP1, UBXN8, PRMT7, ABCB8,
RAB11B, ARMH1, ZNF181, PGP, PRELID1, BZW1, CPT2, AFG2A, YKT6, TTC13, IFT25, ABLIM1, LNP1, ZNF177, STOML2, NUP160, CNPY2, ZBTB34, TMEM68, ZEB2, SIGLEC6, VCL, RALA, HERC4, SPTA1,
UGDH, MMUT, MYL9, CHTF8, BOLA1, DPM3, RPL31, CSNK1G3, DCLRE1A, GTF2B, ABCB9, BIRC2, SNAPC2, SHLD1, PHLPP1, B4GALT6, ATXN1L, ITGA2B, NUDT5, MDM2, PPP1R8, EEFSEC, MAZ, CSPP1, ADAP2,
PIP4P2, EIF5B, CCDC106, BCL2L13, UBR1, PCMT1, NUDT7, CIAPIN1, CDX2, GPAA1, ZNF568, USP34, SEC16A, ARFRP1, APPBP2, CSRNP2, NXPH1, MOB4, RSPH3, MFSD11, MYBBP1A, LARP6, NUCB1, FBXO38, ESR2,
ARRDC2, TRIM29, DAB2IP, TMUB1, ETFB, SLFN12, DBF4, STK40, CITED2, ANKEF1, CACNG8, SLC22A15, ATP1B3, IST1, TMED8, MAU2, AVPR1A, PPARG, BTF3L4, ALKBH4, GPR160, CRCP, MANBAL, PPIH, PKM,
SPNS1, NAPA, ACOX1, HEPH, GALNT4, SMPD3, PRIM1, DTNB, WIPF2, PTCD1, TEX14, ADCYAP1, COA5, YIPF3, SEC13, SMIM26, H2BC4, KDM7A, TSLIG3C, CCNG2, TRAPPC1, MYO9A, LSR, ZNF286B, CALM1,
PSMD13, STPG2, NEURL2, ROCK1, LTAP1, TRAK1, UBE2M, ZZEF1, ZNF398, CAP2, PPP1R15A, BROX, DERA, C2orf81, CDK5, COL4A6, EOMES, AURKC, DGUOK, LFNG, CHFR, CABLES2, SRSF9, RMND5A, IFITM2,
PEAK3, CTNNB1, MCOLN3, PAK2, FOXRED1, TMEM50B, STAP2, AHI1, NUCLEOLIN, MAK16, SNTB2, APPL1, PSMB5, RNF32, DNAJA2, CNTLN, FCHO2, TMEM200C, DBN1, PRPF40A, PRDX2, TMEM167A, FADS3, PRKCI, SEC24B,
U2AF1L4, OAS3, AP5S1, LARP4, NCAPH2, TMTC2, HSPH1, LATS1, BBIP1, BRI3, ENO2, VPS51, EPRS1, CTNNA2, ATP13A1, CACHD1, ING1, C1orf232, ZC3H10, IL5, PRKCA, ZSCAN21, SAMD11, FBXO27, PDE12,
KLF10, MGAT5, CHD1L, TERF2IP, CALML4, TRIM39, TSPAN10, SYNCRIP, ZNF404, ZNF215, YBEY, EOLA1, KIAA0753, KNSTRN, TJP1, SIX5, ZNF318, SENP1, BLOC1S1, SELENOI, H2BC21, DDX19A, GPC6, GFY, MACC1,
CALR3, DDIAS, MRPL10, CCNY, SGK2, TRIM35, TBXAS1, SMC1A, RTEL1-TNFRSF6B, ZNF35, SLC7A7, SDAD1, C1orf174, HMBOX1, LIN9, LYST, RIC8A, IFT56, NUMA1, TRMT11, RTN1, MASP2, RP2, IQGAP3, SCAMP3,
FAM178B, MCFD2, TXNDC9, TSNARE1, CERS4, ZKSCAN4, IZUMO1, RPL27A, SLC10A7, ARPC5L, PSMA7, ICAM4, MICOS10, TUSC3, BUB3, MFN1, SPPL2A, C2, CYB5D1, SKA2, BSDC1, PSMD3, ZNF823, PLOD1, SMCHD1,
NIPBL, KCTD10, TEAD1, TRAJ22, HDAC7, ZSCAN31, CLTA, DGKA, NOCT, DHX8, TLN1, HDHD2, ZNF587, PLPP6, AP1M1, SCMH1, GMEB1, PAPSS1, RPA3, BARHL1, TMEM204, RAB43, PRDM2, MATR3, UBTF,
CXXC1, ZNF544, ZNF324, MRPL43, PSMD14, MRPL50, DNAI4, SGK3, ELOC, UBE3C, ZBTB10, VANGL1, RER1, BBS10, ZNF528, AZIN1, STAT1, PRKAB1, CTIF, ZNF530, TXNL1, SCRN3, GON7, DIMT1, HTD2,
DDX56, POLR3B, GNL3, RPSA, RPP21, SNUPN, PLGRKT, ALKBH3, MRPL46, ZNF589, TAF10, COX18, PPOX, DYNLRB1, SRXN1, TNRC18, PPP3R1, KLHL18, PREX2, PIGU, USP19, PIP5K1B, SMARCA4, HCST, MIA3,
ABRACL, TMEM44, UBA1, C2CD4C, ZNF514, RECQL, SRD5A1, FZD1, TRIM23, PRORP, SMIM13, ZNF414, TCEA1, ENPP1, POC5, NIP7, MINDY2, CCDC142, ZSCAN29, CEACAM21, MARCHF2, RTKN, CCDC15, SAP30, TMEM182,
PCBP2, ZMYND19, PSPH, NOXA1, SKIDA1, CPEB2, OLFM1, PSD3, TMEM14B, H2BC15, SOCS5, REEP4, HDAC1, TRMT10B, ZHX1, ABHD5, M1AP, FUZ, UQCR10, SUPT5H, DOCK9, HDDC3, SENP2, TTC17, LYSMD3,
STAG2, TMEM181, SHQ1, TYW1, CDC16, SYNJ2BP, EFNA3, VGLL2, ZNF397, RPL24, AP3S1, TBC1D8, PSMD6, GIPC3, DNAJC10, PTPRH, AP2A2, PSMD11, MITD1, WBP11, UCP2, UAP1L1, RRP1B, UBE3B, ARMH3,
PFKL, LEPROT, SGMS1, HIRA, KCNG1, ARV1, PBRM1, ACP2, UBIAD1, MPZ, ZNF792, FZD9, HIKESHI, NEK9, RBM12B, RPAP1, TVP23B, DEPDC4, ZFP14, ARRDC3, THOP1, GEMIN4, THOC2, TMEM102, KAT5,
C7orf25, EFR3B, RPS26, CDK2AP1, CDH22, SETX, RBMX, KIF15, EHD3, LPGAT1, MCF2L, ANXA4, ATP5MG, PCF11, ARL6, RASSF4, LYSET, HOXC13, ZMPSTE24, DAAM1, RWDD1, FZD8, EFTUD2, ARFGAP2, PIDD1,
DHX33, MZF1, R3HCC1L, TGOLN2, GDPGP1, RAP1GAP, RTEL1, FADS2, MACROD1, WDR45B, PTPN2, TPRKB, ZNF785, PYGO2, RPS27A, MTOR, NFIX, MAP2K1, APBB2, FHIP2A, CTBP1, NRROS, TRIO, ATAD3B, COMMD3,
ETV2, ZNF256, MRPL11, ZFPL1, ZNF331, PPFIA3, GFER, ABT1, TRIM55, POLR3D, GATAD2B, NCKAP5L, COX6C, REPS1, SIN3A, CHEK2, RPL26L1, MRPS18C, MRPS11, TULP2, CENPV, TTI1, CAPG, KIF11, ZNF620,
TAL1, GOLGB1, USP30, SLC34A1, NUDT3, SNAP25, ELK3, KIF20A, AMDHD1, OAZ1, TAF1, UBL4A, DNAJC25-GNG10, ELOB, HEXIM1, KCNC3, SH2D4B, ARHGAP21, MRPS23, CDK17, RPS6, FNTB, NUP107, SYNGR1, DNAJC7,
MAGI1, CLCN2, RIN3, GRM1, MDM4, TPRA1, SLC25A16, SGPL1, HEXB, ZNF333, PKN1, IFT70B, POMT2, IL10RA, SOCS7, PUS7, VDAC2, ZBTB1, EDEM1, GALM, ANKS3, ZCCHC2, ASF1B, TRAPPC4, TRAPPC10,
ATPSCKMT, AK6, CDC50A, SPCS2, TSC22D4, ITM2C, ZNF646, SNW1, RPL27, ARL5B, SGO1, ZNFX1, CLPTM1, LEMD2, TNIK, PITX1, ATP2B1, RPA2, PGBD2, FAM222A, INIP, ALG10, TNRC6B, PPP1R35, ARSG,
ZNF786, ZNF821, CADPS2, FAM174A, CEP57L1, LPCAT4, LRFN4, ZNF227, SNX33, MASTL, NME2, SMARCA2, AGMAT, ITPA, IGSF21, EFEMP2, SLC9A8, SLC20A2, OTUD7A, STARD3, RRAGC, ZNF221, MICAL2, ZNF709, ADAT2,
ZNF202, DENND5B, USP42, ANKMY1, NEO1, NDUFS5, SRF, SPCS3, SFSWAP, HR, CAMLG, FTO, C15orf40, GPR107, FAM43A, ATP5MC3, GET1, GSDMD, KCTD18, ZNF674, DALRD3, CSNK1D, SLC14A1, CCZ1, SAR1A,
KIFC3, CYBC1, CNDP2, CITED4, PPP2R1A, ZNF18, MIEF1, POLR2K, SSH1, LLPH, DHX40, PRPF38A, SUPT3H, FAM228B, RPL17, ITPRIP, ZFP91-CNTF, STT3A, CLDN12, GOLT1B, HDAC8, JAGN1, DCAF11, TM9SF1, NDUFS7,
NXT1, DNAAF8, CES2, TMEM101, TARS2, SUPT6H, APEX2, GOLGA7B, THUMPD2, HOOK3, TMEM43, TWNK, FH, EIF3K, RALGAPB, QPCTL, DZANK1, RRAGA, DCUN1D5, KARS1, PGBD1, ANO8, BMI1, MN1, NDUFC2-KCTD14,
EXD1, MEF2B, SMCR8, ZNF564, WDR36, CMTM6, ZNF502, C1orf74, ATP6V0B, PSMC1, DDX6, EPC2, TMCC1, RAB40C, FAM187A, THRB, ZNF234, WDR46, FAM91A1, PSD, RUNX1T1, PRR3, PARP14, ARPC4-TTLL3, RB1,
PSMD8, TXN, CEP128, GPR21, TTLL12, CHST2, TMEM209, ATP5PO, ABR, RBM7, GPRIN1, EIF2B1, GTF3C4, NHP2, LOC441493, CSRP2, SYNGAP1, BRD8, CHCHD2, STAT2, ST7L, ST8SIA4, TRAIP, DUSP6, COMMD2,
PUSL1, NGRN, GAPDH, POU2F1, MRPL12, GRSF1, CEPT1, ERN1, ADISSP, PTP4A3, RPL3, ABLIM2, GUCD1, TFDP1, MCUR1, LRRC49, HES4, TLE5, EGFLAM, GLB1L, FKBPL, TULP3, MIDN, ZNF496, GATAD1,
TMEM145, RGS14, CD33, ZSCAN16, KNDC1, MRPS18A, CCND2, RNF115, NAGPA, NDUFB3, GALNT7, SPEF1, MTA2, ALKBH2, PUDP, CAMK2N1, TUBGCP4, FOXM1, CHMP7, CFAP298-TCP10L, SNX17, ATP8A1, SLC25A11, ZNF780B, FBXL13,
TRIP13, ANAPC15, BRPF1, NUFIP2, PTPRZ1, GPKOW, TMEM179B, NCAPD2, EIF4H, PPP1R13L, FANCG, CCDC71, C1QTNF6, RAB35, SDHAF2, MRPS33, ZPR1, ZNF525, LYRM7, NBN, ZNF721, CDC20, EMB, COPA, TMEM185B,
LIMK1, HS3ST3A1, RPL22L1, SLC12A2, LSM5, ADAMTSL4, TIMM23, EDC4, USP10, PSRC1, PRKCE, PRCC, RGS5, TMEM127, ARL1, SYF2, IFFO2, NDUFAF7, RUMY1, HAUS5, RAB34, MICOS10-NBL1, CHAMP1, TGIF2-RAB5IF, FMR1NB,
USP31, UCHL5, PCYT1A, RRP9, MCTP1, MIMS1, RPL7A, RPRD1B, TOP3A, SSU72, MAGOH, SMARCC2, RAB7A, WDCP, CHMP2B, HSD17B6, MYO18A, PPM1A, COA6, PPP3CC, BUD13, SRSF11, ZSCAN12, IDUA, NIPSNAP3A,
GPATCH8, HAUS2, LBX2, COMMD1, CHD7, EAF1, KBTBD2, SF1, ATG16L1, TUBA1C, SMYD5, PPIL1, RBM28, SEPTIN8, SEL1L, B4GALT3, CLDN23, DAPK2, ATP6V1D, SAFB2, PIGA, METTL9, PAM, ZKSCAN2, REPIN1,
ZNF396, TOGARAM1, FEM1A, AMDHD2, METTL2A, DCAF12, NSA2, LYPLA2, SMTN, FBXO28, PCNX2, TLCD5, BSCL2, ZNF607, MAPRE2, PRPF4, ATL3, APOO, SEC23A, PDIA4, CBX7, TEX10, LITAF, TTC39A, PANK2,
RUVBL2, OVCA2, EIF3I, ABL1, MPLKIP, PRKAA1, PRPF31, ADGRE5, COIL, CCDC194, WDHD1, TBCEL, ADCY7, ZNF329, DENND11, NEDD8-MDP1, CWC22, TRIM63, ZNF316, THG1L, BNIP1, MAN2B1, CCDC88C, PCTP, BICDL2,
NCKAP1, TMEM62, BBLN, C18orf21, PRKAB2, SREK1IP1, YPEL1, TNFRSF1A, SLC41A2, SNRPD3, GINS3, FIBCD1, RPS10-NUDT3, INO80, PGS1, ANAPC11, TATDN1, TIMM9, NOD1, LLGL1, MAST1, EHMT2, PPP2R3C, PEX5, LRRC8A,
DCP2, AP1AR, ELAVL1, TOX4, MTRES1, CACNA1C, ATP5PD, COP1, NCSTN, ZNF524, NOL11, ETV4, RRP36, SLC17A7, CD24, NXN, ATP6V0A2, C8G, PDAP1, GDAP2, ELAPOR1, BICRAL, ADAM22, MGAT1, DYNC2H1,
KDM5C, NR2C2AP, PIGT, MEF2A, DNAAF19, VKORC1, MRPL38, CAMK2N2, IARS1, POFUT2, IFT70A, KCTD21, PTPN21, ZSCAN23, NDUFB2, CFAP410, WDR93, ESCO2, NELFB, FBN2, AUNIP, TRNT1, COX17, TBC1D13, DPP8,
PDSS1, KCNAB3, NOL3, TMC6, ATRAID, ABHD14B, RPLP2, JARID2, COPS8, SKP2, MMP15, ZNF84, NDUFAB1, TRAPPC2L, ARPIN, FZD3, PRRC2A, ATP6V0A1, BTF3, PMM1, ISCA1, DHODH, KLHL32, CBX3, SRSF2,
EPN1, OCIAD1, DKC1, TGIF2, TRMT1L, MNAT1, CHD8, BOD1L1, TBP, DPYSL2, EFHC1, RUBCN, H2AZ1, ZBTB45, EGR1, DDX23, CHCHD3, ASXL2, CPAP, GRWD1, TCF12, MAPK9, LAMA3, ZUP1, UBAC1,
ZNF547, MED30, NARS2, OGG1, SEC23IP, UBE2Q2, DNAJC17, TTLL1, SLTM, ODR4, YPEL3, C6orf52, GEMIN2, PLEKHM3, FBF1, ST13, GNB1L, ZNF558, ACBD5, NIPAL3, LDLR, C1GALT1C1L, ZC3H3, RPS6KB1, ARL14EP,
GTF2H2C, ZNF594, NOM1, MELK, ERVK3-1, SPECC1, CBR3, PRP4K, PLPBP, RSAD2, ZNF189, NKX2-1, SERP1, AATF, HLCS, TRMT6, EIF1B, SAMD10, DNAI7, UBA6, NIT1, CCDC33, DENND4B, MUL1, AAMP,
ZBTB25, NDUFA2, EIF4G2, OBSL1, DUSP10, PLAAT4, DCUN1D3, MAPK3, CST3, PFN1, NSFL1C, SRC, PRPF38B, COPS9, TMEM121, MTMR14, RGS12, PSMB1, ZNF691, NOTCH1, RABGAP1L, PURB, DNAJC5, FBXO22, EEF1AKMT4,
PPHLN1, MEPCE, UBE2V1, MGME1, ENTR1, TMEM222, ESPN, PPIE, TBC1D14, KMT2A, CCDC146, EMC1, SLC68A1, TRIM16, NAPEPLD, HOOK2, CPSF1, ADAM15, FAM217B, ZNF354A, GRAP2, NTRK1, ARHGAP25, LIPH, CDK11B,
MBD5, LIG4, FANCC, ATP1B1, ANGEL1, KLHL5, LYPLA1, NECTIN2, ELOVL6, ZSWIM8, PWWP3A, SLC25A20, CMC1, ALOX12, ADGRG6, SPOPL, SH3TC1, ZNF551, ENDOG, YAE1, SLC30A10, LRRC47, MKRN2, COQ8B, ASPH,
AP4M1, CA4, CDCA5, FUNDC2, SCAMP5, NSUN3, MIF, FAM13B, IFT20, HPS5, RRAS2, SEC22C, ATG13, PIP4K2B, REXO4, MAD1L1, MIF4GD, PANK3, ELAC1, CAMTA1, RPN2, PAK1, MCM3AP, GSKIP, GTF3C2,
SLC35E3, MYO19, EXO1, NECAP1, ANKRA2, TYW5, NOA1, TBC1D19, DVL1, STKLD1, RPL36A-HNRNPH2, PLA2G4C, RAB1A, PCGF2, FDPS, ERCC1, PROS1, PIGC, NECAP2, LYAR, CUL1, MOB3C, FAM114A2, ALG10B, LTN1,
ASTL, PRKCZ, WASHC5, ST8SIA5, CHRAC1, HPS3, ZNF391, LMNB2, TRUB2, RNF145, SCYL3, RNF135, KIAA0040, RNF113A, SPOUT1, MRPL24, KCMF1, WDR41, BLTP3A, RASD1, ACOT8, HMGCL, ADSS2, ZMYND12, ZNF229,
IREB2, RPS3, CARMIL2, IL5RA, ATL1, DGCR8, PDCD6IP, RNF130, ASB6, ANKLE2, TTBK1, NELFE, CHMP1A, UFD1, KIAA0586, TULP4, ZNF223, PABPC1, NDFIP2, BRAP, HS3ST3B1, CTDNEP1, ZCWPW1, PRMT1, DSCC1,
MLYCD, BORCS7, PEX26, TST, APEX1, FCHO1, MECOM, BCAT2, PTDSS2, MUS81, ELP6, RAPGEF6, AK1, FAAP20, C2CD4B, REX1BD, POLRMT, RBM34, APBA3, GADD45A, PPP1R37, TBCE, ACRBP, ECHDC2, NSL1,
SH3BP5L, WDR82, DHPS, ANO6, ASB1, CHRNB2, ITK, B3GAT3, POLDIP2, TSR2, ST7, SLC6A1, ERCC5, MRFAP1, H6PD, TBK1, PPM1K, MDP1, ZFAND3, CHEK1, ZFAND1, POPDC3, TOR1AIP1, COA4, MBD3L1,
EDRF1, MSMP, GLYCTK, IDS, MRRF, SERPINH1, CLOCK, GAK, C8orf33, DUS2, CSTPP1, RNF185, STRN, B3GALT6, GALK2, PPM1F, MED7, EOGT, FYCO1, TLE4, YPEL4, PLEKHA3, STK16, NIBAN1, PXK,
PAK4, ZNF512, GAPVD1, TAF1A, FAM13C, GOLGA3, BABAM1, SPTAN1, TENT2, AKTIP, MTIF3, B4GALT7, NUDT22, WDR87, ZNF655, CYB5R1, CDK13, DHCR7, PTPRG, OSGEPL1, AP3S2, FGF9, SBK1, QTRT2, FBXW4,
UBLCP1, AMOT, C19orf25, VILL, RARA, UNC45A, HDGF, MTF2, HBP1, THEM6, LYN, FBXL19, VPS29, LETM1, YARS1, PDF, CYFIP1, KDM4D, PTK2, DCAF7, TMEM214, ZC3H7A, FAM168A, PRDM4, FAM234A,
COPS4, DAO, HNRNPUL2-BSCL2, C4orf46, FEM1B, NTHL1, GYPE, GCC1, BCDIN3D, SIGLEC8, SLC4A2, ZFHX2, ETFRF1, GUK1, C1orf87, PROKR1, USB1, ABCB10, ZFYVE1, INTS6, LEMD1, NAP1L4, TRAJ23, MED22, C5orf22,
C6orf47, DHX30, TFB2M, TEAD4, TNKS, RAB18, ACBD7, LYRM2, GABARAP, SNX8, WASF1, ARFIP2, TSHZ1, ENOX2, PCDHGB1, AP3B1, RPS14, PSTK, VPS25, YWHAG, ABHD17B, HIGD2A, OPA1, NOC3L, PROSER1,
MAP1A, MTX3, DUS3L, STUB1, LDAH, RREB1, RPL37A, PIK3AP1, RORA, TMEM167B, AADAT, RIBC1, LAMTOR3, CCNC, RALGPS2, ZDHHC5, TBC1D15, HBM, MSRA, GATM, ZBTB11, BCL2L1, SYT5, ERCC4, ZNF160,
ERBB3, CENPT, AMPD2, XRCC2, ARPC1A, GSTO2, CCDC83, DHRS11, CMTR2, RAB14, FAM13A, DST, MYCBP2, COG2, TDRD3, RANBP9, SFI1, TXNDC5, SLC25A13, MAPK8IP2, NAA10, CASS4, MCM5, PGM2L1, AXDND1,
METTL3, SDCCAG8, FTH1, LAMTOR1, CCDC39, CD72, EIF2D, CFAP276, ZNF592, LGALS1, ZNF19, TEX261, MTCH1, FMN2, RPS7, GALK1, MPV17L2, STK4, POLR3F, SEC31A, TRMT112, BCKDK, PRR12, CLHC1, STK36,
SF3B2, CDK19, CDC25A, TBC1D17, SACK1G, CLVS2, BZW2, BTBD9, HIGD2B, PRRT1, TEFM, CEP44, CWC25, NRBP1, TPK1, ZBTB4, GALE, DNM3, MRPL21, ARPC5, CCM2, CRAMP1, TSLIG3A, FBXL16, ACLY,
MYO1C, MAP3K13, VPS26A, RIPPLY2, GLUD1, BRWD1, OCLN, SETDB1, AGL, CRELD1, RAD52, PCSK2, TNNI3K, GBP4, NUDCD2, PPRC1, PCNX3, EIF2S1, LARS1, MCTS1, EIF6, PRR5, RAG1, CCDC163, SMIM7,
SIRT3, PCSK7, LPAR3, NFAT5, MMRN2, MCM8, SERPINI1, PPP2R5E, WSCD1, CLPTM1L, PKN2, ZNF583, WDR37, GNPNAT1, MLLT1, ZSWIM4, ZNF638, CCL27, ARPC2, SLC30A6, AGO4, AP5B1, NDE1, SLC75A1, TMEM39B,
TAF13, MCM9, ERI1, KIAA1586, CSTA, UBR4, BEND6, CYB5R4, MTRR, MAGEB1, THBS4, KBTBD7, ELOA, STRADA, SKIL, HOMEZ, FES, RCC1L, EXOC2, LTV1, CMPK1, ZNF585B, GBF1, SERPINB6, ZC2HC1C,
ZNF836, PDCD2, PDCD7, SLC29A1, LRIG2, PRKAG2, HNRNPUL2, ARID1A, UBC, MRPL30, MDN1, SUOX, KANK2, SETD9, TMEM106B, PISD, GSE1, SORBS1, UBE2O, SLC22A11, ARHGAP4, CAST, ZC3H18, WDR55, EPB41L2,
SPAG4, ITIH3, LSM1, EIF3D, CCDC25, PIK3C3, NDUFB5, RBM48, TBC1D24, IL27RA, RPS6KC1, TMEM202, PKIB, ASB8, NPNT, DCDC2, HSP90B1, DEAF1, FASTK, SPN, LETM2, IGFLR1, UNC50, TM2D2, ATP4A,
NAA60, RASSF3, MPST, VAPA, SLX9, RND1, NCAPG2, MBLAC2, AMIGO1, PLEKHG4, TONSL, TMEM191B, ZNF625-ZNF20, LDB1, NDUFS1, CDK5RAP1, MRPS18B, MAP2K5, ACAP3, ZNF517, AGPAT5, SSX7, NEK11, HIPK1, CCDC136,
ZNF425, PDCD10, PRPF6, EFL1, ZNF717, ZMAT3, RUVBL1, KLHL28, CCNE1, ADGRE3, SNRK, AGPAT1, METAP1, CCDC124, EIF2S3, MAGEA1, AAK1, ARK2N, ACTN3, KLHDC2, NFKBIB, TIMM13, TLCD4-RWDD3, NCOA2, AVL9,
LDLRAP1, CKS2, MPV17, IFIH1, SERPINB5, AKIRIN2, UCKL1, KCTD2, STIM2, SERTAD3, C16orf46, ZNRD2, AP3B2, MAPKAP1, NOL8, HIP1, MTAP, SNRNP200, EEF2K, BRAF, SLC35D1, ATP6AP1L, TIMM10B, MED31, LZTR1,
UMPS, ARSA, KHDC1, BCL3, CZIB, CWC15, EIF3F, GPATCH11, CFAP95, PARPBP, HUS1, H3-3A, ACOX3, ORMDL3, HECTD1, TYW3, POLR2C, PPM1G, NFYA, G2E3, NUDCD3, GPS1, RXRA, ADAMTSL5, TMEM242
